Organism: Homo sapiens
Source: ChEA3 tissue library, cervix
Content: genes co-expressed with the factor in samples of this tissue

Co-expressed genes (300):
RP11-49K24.6 IL10 CCL20 SAMSN1 CHI3L2 TNFAIP6 CMTM7 CCR7 TNFAIP8 PKIB GPR132 NFKB1 RP2 CHST7 BIRC3 ZNF350 CLEC4E EREG CLEC4D CLEC12A EIF1B CD58 TAX1BP1 MS4A7 CD300LB
ATP6V1C2 BCAS2 SLAMF1 IL7R MS4A14 LAMTOR3 LPXN CXCL13 DAPP1 CYRIA PLAUR MTHFS PSTPIP2 TBC1D30 KGD4 LIPN ADAMDEC1 SLC31A2 ATP6V1G1 MMP7 CHURC1-FNTB CASP5 KMO CD300E POMP
OLR1 HSD11B1 GPAT3 DPH3 PLGRKT CLIC2 MPHOSPH6 SDHD LIMS1 GPR84 SF3B6 ENTHD1 SDCBP SEC61G FPR3 ARFGAP3 RRAGD IL1B TFEC CD53 CD1E STMP1 AC069542.1 SERPINB9 GPR183
APOC2 SRP19 DCTN6 CALCRL GTF2H5 SELENOK IL2RA AC016739.2 SEM1 RP11-382D8.5 HLA-DRA VMA22 CD300C PPIL4 NUMB TRAF1 PNPLA8 CWC27 PSMA6 PDCL3 RGS1 COXFA4L3 RPS23P8 ANKRD22 TCHH
PIK3R5 CCRL2 RP11-708L7.7 ATP5MK CD48 MYL12A CLDND1 STAT4 ZNF136 NDUFA12 CNIH4 ATP5PF RNF181 RABGEF1 BCL2A1 ATOX1 NPC2 VPS29 VNN1 CYTIP CAPZA2 IL1RN AC090498.1 C1orf54 COX17
ADAM28 TXN CCL4 RPL21P126 COX6C C6orf52 PLSCR1 C2orf76 IFT25 SNAP23 SAP18 TANK HLA-DMA NEUROD2 VPS26A UBE2W MRPL47 RPL3P4 FLG2 COXFA4 LMNTD1 MMP9 BTNL8 TLR4 CXCL9
MMP12 SINHCAFP3 MGST2 RPL36AL COMMD6 MTND2P12 PCDHA5 N4BP2L1 DBI RP11-119F7.3 SLAMF7 GK AQP9 RPL36A-HNRNPH2 ATP5MG SNRPB2 TRIP4 AC091633.2 CPB1 PIK3AP1 SIGLEC5 SRFBP1 RPS3AP25 PLEK FCER1G
PSME2 CSRP3 ELOC SLC9A4 RP11-139K1.2 ZPR1 DAD1 TPM4P1 TBK1 RIT1 CCNH IAH1 IL23A FCAR DNAJB9 ATP6V0E1 RPS23P1 HAVCR2 USP16 NDUFA6 SFR1 PTGS2 RSU1 RP11-588L15.1 MMP19
ADGRE3 CWF19L2 CARD16 CASP4 PSMG2 ATP6V1C1 HLA-DPB1 RALYL CD86 MRC1 RP11-190C22.1 RPL34 APOC1 BMPR1B TNIP3 G0S2 GTF2B EVI2A SCP2 PAPSS1 COMMD10 DYNLT1 NCF2 ARSK CTB-63M22.1
RNASE6 RPL24 CASP1 RP11-570L14.1 POLR1F RP11-16F15.2 LY96 CD274 C9orf72 SHOC2 NEDD4L TLR2 IFNGR1 RP11-57G10.1 SEC61B CWC22 MRPS36P1 SPINK1 CDC26 GTF2F2 RP11-87C12.2 RPL21P11 RNF141 RPL39L SFT2D1
CCL3L3 GALNT17 FOLR2 BNIP3L MED7 AC017079.4 LYZ AP000936.1 SLC16A10 LYSET CTSS MARCO CCDC152 CTC-359D24.3 PPP2R3C CCL3 AL513523.1 AL513523.2 TPMT SEC23B RP11-79E3.1 FMC1 NPL RCSD1 RPL31P63
CTB-95D12.1 ABRACL GTF3C6 COX16 RP11-771F20.1 GNG10 RIPK2 RP11-214O14.1 AC016712.2 SLC39A8 RPL23AP89 CTD-2311A18.1 SLC25A5P6 S100B SPRR2G COX7A2 CDC42P2 SMIM20 JAKMIP2 HMGB1P26 RP11-507K13.4 CHMP5 PCMTD1P7 AC090453.1 RP11-371E8.2

Transcription factor: THAP1 (THAP domain containing 1)
